Azotobacter vinelandii DJ: curated Gene Ontology annotations
Source: UniProt-GOA
Evidence codes: EXP inferred from experiment; IDA direct assay; IPI physical interaction; ISS sequence or structural similarity

glycerol metabolic process (biological process, GO:0006071)
- glpK (Glycerol kinase): involved in, ISS

cytoplasm (cellular component, GO:0005737)
- mosB (Molybdenum storage protein subunit beta): located in, IDA PMID:15651045
- mosA (Molybdenum storage protein subunit alpha): located in, IDA PMID:15651045

L-rhamnose 1-dehydrogenase activity (molecular function, GO:0050034)
- LRA1 (L-rhamnose 1-dehydrogenase (NAD(P)(+))): enables, EXP PMID:33482017; enables, EXP PMID:18505728

glycerol kinase activity (molecular function, GO:0004370)
- glpK: enables, ISS

identical protein binding (molecular function, GO:0042802)
- vnfA (Sigma-54 factor interaction domain-containing protein): enables, IPI with UniProtKB:C1DI41 PMID:20067522

molybdenum ion binding (molecular function, GO:0030151)
- mosB: enables, IDA PMID:15651045
- mosA: enables, IDA PMID:15651045
